# HA-1100 (Hydroxyfasudil)

Organism: Homo sapiens
Source: DSigDB
Evidence: kinase inhibitor profiling, MRC panel

Targets (1):
- ROCK2 (Rho associated coiled-coil containing protein kinase 2): 13.0% of control activity at 10.00uM
